oxidised low-density lipoprotein particle clearance
Mus musculus, Gene Ontology annotations

The process in which an oxidised low-density lipoprotein particle is removed from the blood via receptor-mediated endocytosis and its constituent parts degraded.

Identifier: GO:0150024
Synonyms: ox-LDL particle clearance; oxidised LDL particle clearance; oxidized LDL particle clearance; oxidized low-density lipoprotein particle clearance; oxLDL particle clearance
Parent terms: is a plasma lipoprotein particle clearance
Aspect: biological process
Evidence codes: IEA electronic annotation; ISO sequence orthology

Genes annotated directly (1):
- Cd36 (CD36 molecule): involved in, IEA; ISO
